# hsa-miR-411

Organism: Homo sapiens
Source: Harmonizome dataset TargetScan Predicted Conserved microRNA Targets
Set type: microRNA
Association: target gene-microRNA associations predicted using conserved miRNA seed sequences
Measurement: association by computational motif search

microRNA 411. microRNAs (miRNAs) are short (20-24 nt) non-coding RNAs that are involved in post-transcriptional regulation of gene expression in multicellular organisms by affecting both the stability and translation of mRNAs. miRNAs are transcribed by RNA polymerase II as part of capped and polyadenylated primary transcripts (pri-miRNAs) that can be either protein-coding or non-coding. The primary transcript is cleaved by the Drosha ribonuclease III enzyme to produce an approximately 70-nt stem-loop precursor miRNA (pre-miRNA), which is further cleaved by the cytoplasmic Dicer ribonuclease to generate the mature miRNA and antisense miRNA star (miRNA*) products. The mature miRNA is incorporated into a RNA-induced silencing complex (RISC), which recognizes target mRNAs through imperfect base pairing with the miRNA and most commonly results in translational inhibition or destabilization of the target mRNA. The RefSeq represents the predicted microRNA stem-loop. [provided by RefSeq, Sep 2009] (NCBI Entrez Gene Database, 693121)

Genes (105):
ELFN1, UBE2R2, SCARA5, SPRY4, RECQL, SP2, C21orf91, MOSMO, PXDC1, SLC4A7, HNRNPH3, CDH2, CALML4, EIF4G2, PPFIA1, SCD5, CLIP2, GTF2I, HIPK2, FBXO34, NRF1, SMARCA2, GNAZ, CTDP1, FBXL5,
ATAD2B, EML4, RAB10, PUM1, PDS5A, SCAF11, HNRNPUL1, SET, HNRNPA1, CREBZF, NAB1, MAML3, KDM6A, RAPGEF2, FUNDC2, SZRD1, SF3B3, RAB21, STIM2, EIF4B, FOXO1, PEDS1, PFN1, RYBP, CD200,
SYT4, KLC1, ZFAND5, CCDC85C, CAMSAP1, COG2, NIBAN2, TNRC6B, YAF2, CACHD1, KLHL3, MAP2K1, USP32, PACSIN2, POU4F1, ZNF518A, SIRT7, USP6, APOLD1, CAMKK2, LRRC59, CPEB4, MIB1, CELF1, MAP3K1,
CLCN5, CSNK1G1, BTRC, ABRAXAS2, RUNX1T1, ZDHHC3, AKAP5, NUDT4, ZNRF3, SEMA3A, FAM120C, PREX1, PPP1R9A, ERBB4, NAV3, FZD4, RANBP2, KIAA1549L, SP1, TRIL, AGO1, ARHGAP5, ANTXR2, FNIP1, FRMD4A,
SMCR8, UBE2W, SMAD4, VPS53, ZNF516

Link: http://www.targetscan.org/cgi-bin/targetscan/vert_70/targetscan.cgi?mirg=hsa-miR-411
